Organism: Homo sapiens
Source: Harmonizome dataset GeneRIF Biological Term Annotations
Set type: biological term
Association: gene-biological term associations from literature-supported statements describing functions of genes
Measurement: association by literature curation

Genes (7):
BDKRB2 ACE NR3C2 IGF1 ABO NOS3 AGT

Gene set: enalapril
A dicarboxylic acid monoester that is ethyl 4-phenylbutanoate in which a hydrogen alpha to the carboxy group is substituted by the amino group of L-alanyl-L-proline (S-configuration). (Chemical Entities of Biological Interest Ontology, CHEBI_4784)
